Hepatitis C virus (isolate HCV-K3a/650): curated Gene Ontology annotations
Source: UniProt-GOA
Evidence codes: ISS sequence or structural similarity

ATP hydrolysis activity (molecular function, GO:0016887)
- Q81495 (Genome polyprotein): enables, ISS

ribonucleoside triphosphate phosphatase activity (molecular function, GO:0017111)
- Q81495: enables, ISS

host cell cytoplasm (cellular component, GO:0030430)
- Q81495: located in, ISS

host cell endoplasmic reticulum membrane (cellular component, GO:0044167)
- Q81495: located in, ISS

host cell lipid droplet (cellular component, GO:0044186)
- Q81495: located in, ISS

host cell mitochondrial membrane (cellular component, GO:0044191)
- Q81495: located in, ISS

host cell mitochondrion (cellular component, GO:0033650)
- Q81495: located in, ISS

host cell nucleus (cellular component, GO:0042025)
- Q81495: located in, ISS

host cell plasma membrane (cellular component, GO:0020002)
- Q81495: located in, ISS
